GO term: adaptive immune response based on somatic recombination of immune receptors built from immunoglobulin superfamily domains
Species: Canis lupus familiaris
Database: Gene Ontology annotations
Description: An immune response mediated by lymphocytes expressing specific receptors for antigen produced through a somatic diversification process that includes somatic recombination of germline gene segments encoding immunoglobulin superfamily domains. Recombined receptors for antigen encoded by immunoglobulin superfamily domains include T cell receptors and immunoglobulins (antibodies) produced by B cells. The first encounter with antigen elicits a primary immune response that is slow and not of great magnitude. T and B cells selected by antigen become activated and undergo clonal expansion. A fraction of antigen-reactive T and B cells become memory cells, whereas others differentiate into effector cells. The memory cells generated during the primary response enable a much faster and stronger secondary immune response upon subsequent exposures to the same antigen (immunological memory). An example of this is the adaptive immune response found in Mus musculus.
Identifier: GO:0002460
Parent terms: is a adaptive immune response
Child terms with annotated genes: T cell mediated immunity (15); tolerance induction dependent upon immune response (2); B cell mediated immunity (75); T-helper 1 type immune response (7); T-helper 17 type immune response (10); adaptive immune memory response involving T cells and B cells (2); primary adaptive immune response involving T cells and B cells (1)
Aspect: biological process
Evidence codes: IEA electronic annotation

Genes annotated directly (1):
- TGFB1 (transforming growth factor beta 1): involved in, IEA

Further genes annotated to more specific terms (104):
- A0A8I3NRC4
- A0A8I3NWR3
- A0A8I3P0H3
- A0A8I3P2M2
- A0A8I3P2N6
- A0A8I3P2V1
- A0A8I3P3T7
- A0A8I3P4X4
- A0A8I3P4Y5
- A0A8I3P501
- A0A8I3P6V2
- A0A8I3P8U3
- A0A8I3P941
- A0A8I3PD67
- A0A8I3PDU9
- A0A8I3PJN5
- A0A8I3PL11
- A0A8I3PQA6
- A0A8I3PRE1
- A0A8I3PT15
- A0A8I3PTN6
- A0A8I3PUA5
- A0A8I3PUN5
- A0A8I3PUP2
- A0A8I3PUS1
- A0A8I3PV91
- A0A8I3PVB5
- A0A8I3PVC4
- A0A8I3PVG3
- A0A8I3PWK4
- A0A8I3PXN9
- A0A8I3PXQ9
- A0A8I3PYF1
- A0A8I3Q4C9
- A0A8I3Q5E2
- A0A8I3QCV8
- A0A8I3QD99
- A0A8I3QE86
- A0A8I3QF04
- A0A8I3S0G9
- A0A8I3S0K3
- A0A8I3S1U9
- A0A8I3S6H5
- A0A8I3S934
- A0A8I3S9C3
- A0A8I3SAS3
- A0A8I3SAS7
- AIRE (autoimmune regulator)
- BACH2 (BTB domain and CNC homolog 2)
- BATF (basic leucine zipper ATF-like transcription factor)
- C1QA (complement C1q A chain)
- C1QB (complement C1q B chain)
- C1QC (complement C1q C chain)
- C1S (complement C1s)
- CARD9 (caspase recruitment domain family member 9)
- CD19 (CD19 molecule)
- CD27 (CD27 molecule)
- CD40LG (CD40 ligand)
- CD70 (CD70 molecule)
- CD8A (CD8 subunit alpha)
- CSF2RB (colony stimulating factor 2 receptor subunit beta)
- CTSH (cathepsin H)
- ENTPD7 (ectonucleoside triphosphate diphosphohydrolase 7)
- EXOSC6 (exosome component 6)
- FCER1A (Fc epsilon receptor Ia)
- FCER1G (Fc epsilon receptor Ig)
- FCER2 (Fc epsilon receptor II)
- FCGR1A (Fc fragment of IgG receptor Ia)
- FCGR2B (Fc fragment of IgG receptor IIb)
- FCRLB (Fc receptor like B)
- HMGB1 (high mobility group box 1)
- IGHM
- IL2RB (interleukin 2 receptor subunit beta)
- IL6 (interleukin 6)
- IL9R (interleukin 9 receptor)
- JAG1 (jagged canonical Notch ligand 1)
- LOC100855476 (C4b-binding protein alpha chain-like)
- LOC102156626 (membrane cofactor protein-like)
- LOC478984 (low affinity immunoglobulin gamma Fc region receptor III)
- LOC490269 (complement receptor type 2)
- LY9 (lymphocyte antigen 9)
- MSH2 (mutS homolog 2)
- MTOR (mechanistic target of rapamycin kinase)
- MYO1G (myosin IG)
- NFKBIZ (NFKB inhibitor zeta)
- NOTCH1 (notch receptor 1)
- P01784
- P01785
- P01874
- PHB1 (prohibitin 1)
- PRF1 (perforin 1)
- SANBR (SANT and BTB domain regulator of CSR)
- SEMA4A (semaphorin 4A)
- SNAP23 (synaptosome associated protein 23)
- STAT3 (signal transducer and activator of transcription 3)
- STAT4 (signal transducer and activator of transcription 4)
- STX11 (syntaxin 11)
- STXBP2 (syntaxin binding protein 2)
- TBX21 (T-box transcription factor 21)
- TMEM98 (transmembrane protein 98)
- TRAF3IP2 (TRAF3 interacting protein 2)
- ZBTB46 (zinc finger and BTB domain containing 46)
- ZP2 (zona pellucida glycoprotein 2)
- ZP3 (zona pellucida glycoprotein 3)
